# larval growth variant

Organism: Caenorhabditis elegans
Source: WormBase phenotype annotations
Further genes annotated only to more specific terms: 1889

Variations in the processes that regulate the change (increase) in size or mass of an integrated living unit (a cell, tissue, organ or organism) during the larval stages compared to control animals.

Genes whose perturbation gives this phenotype (5):
- nth-1 (Endonuclease III homolog): (allele) WBPaper00041521
- dpy-1 (VWFA domain-containing protein): (allele) WBPaper00064692
- R10E4.13: (allele) WBPaper00041521
- dpy-5 (Cuticle collagen dpy-5): (allele) WBPaper00064692
- pod-2 (acetyl-CoA carboxylase;biotin carboxylase): (RNAi) WBPaper00024324

Identifier: WBPhenotype:0001016
Parent terms: is a developmental growth variant
Child terms with annotated genes: larval arrest (1883); larval growth slow (10)
